microRNA set: SYNRG
Species: Homo sapiens
Database: miEAA, NPInter mature

microRNAs (29):
- hsa-miR-1180-3p
- hsa-miR-1271-5p
- hsa-miR-1289
- hsa-miR-144-3p
- hsa-miR-145-3p
- hsa-miR-16-1-3p
- hsa-miR-182-3p
- hsa-miR-2115-3p
- hsa-miR-22-3p
- hsa-miR-29b-2-5p
- hsa-miR-3198
- hsa-miR-34a-3p
- hsa-miR-34c-3p
- hsa-miR-4259
- hsa-miR-4289
- hsa-miR-4294
- hsa-miR-4309
- hsa-miR-449a
- hsa-miR-449b-3p
- hsa-miR-450b-3p
- hsa-miR-489-3p
- hsa-miR-499a-3p
- hsa-miR-571
- hsa-miR-582-3p
- hsa-miR-616-3p
- hsa-miR-661
- hsa-miR-671-3p
- hsa-miR-924
- hsa-miR-96-3p
